Organism: Homo sapiens
Source: Harmonizome dataset PFOCR Pathway Figure Associations 2024
Set type: pathway
Association: protein-pathway associations extracted from figures in published literature
Measurement: association by literature curation

Genes (8):
- PIR (pirin)
- FNIP1 (folliculin interacting protein 1)
- FLCN (folliculin)
- TSC1 (TSC complex subunit 1)
- TSC2 (TSC complex subunit 2)
- PTEN (phosphatase and tensin homolog)
- BAD (BCL2 associated agonist of cell death)
- FNIP2 (folliculin interacting protein 2)

Gene list: PMC3164770__F5
FLCN pathway (Pathway Figure Optical Character Recognition, )
Study: PMC3164770
Link: https://pfocr.wikipathways.org/figures/PMC3164770__F5.html
